Relations of Homo sapiens BANK1 in MSigDB transcription factor motif sets, through Pathway Commons

BANK1 has its expression controlled by IRF1; IRF8.